# Quinolinyl pyrazinyl urea derivative 1

Organism: Homo sapiens
Source: Probes & Drugs

Targets (38):
- AURKB (aurora kinase B): biochemical pActivity 6.6
- CDK1 (cyclin dependent kinase 1): biochemical pActivity 7.1
- CDK2 (cyclin dependent kinase 2): biochemical pActivity 6.8
- CDK5 (cyclin dependent kinase 5): biochemical pActivity 6.8
- CDK8 (cyclin dependent kinase 8): biochemical pActivity 6.9
- CHEK1 (checkpoint kinase 1): biochemical pActivity 5.2
- CHEK2 (checkpoint kinase 2): biochemical pActivity 6.3
- CLK2 (CDC like kinase 2): biochemical pActivity 5.5
- CLK4 (CDC like kinase 4): biochemical pActivity 6.3
- CSNK1D (casein kinase 1 delta): biochemical pActivity 5.7
- CSNK2A1 (casein kinase 2 alpha 1): biochemical pActivity 5.7
- DYRK1A (dual specificity tyrosine phosphorylation regulated kinase 1A): biochemical pActivity 6.7
- FLT4 (fms related receptor tyrosine kinase 4): biochemical pActivity 5.7
- GSK3A (glycogen synthase kinase 3 alpha): biochemical pActivity 7.4
- GSK3B (glycogen synthase kinase 3 beta): biochemical pActivity 8.1
- HIPK2 (homeodomain interacting protein kinase 2): biochemical pActivity 5.6
- HIPK4 (homeodomain interacting protein kinase 4): biochemical pActivity 5.6
- IRAK1 (interleukin 1 receptor associated kinase 1): biochemical pActivity 5.3
- IRAK4 (interleukin 1 receptor associated kinase 4): biochemical pActivity 5.4
- KDR (kinase insert domain receptor): biochemical pActivity 5.5
- LIMK1 (LIM domain kinase 1): biochemical pActivity 6.0
- MAP3K20 (mitogen-activated protein kinase kinase kinase 20): biochemical pActivity 5.1
- MAP4K4 (mitogen-activated protein kinase kinase kinase kinase 4): biochemical pActivity 6.2
- MAP4K5 (mitogen-activated protein kinase kinase kinase kinase 5): biochemical pActivity 5.6
- MINK1 (misshapen like kinase 1): biochemical pActivity 5.8
- MKNK2 (MAPK interacting serine/threonine kinase 2): biochemical pActivity 6.0
- PBK (PDZ binding kinase): biochemical pActivity 5.1
- PDPK1 (3-phosphoinositide dependent protein kinase 1): biochemical pActivity 5.6
- PIM1 (Pim-1 proto-oncogene, serine/threonine kinase): biochemical pActivity 5.2
- PIM3 (Pim-3 proto-oncogene, serine/threonine kinase): biochemical pActivity 5.8
- PKN2 (protein kinase N2): biochemical pActivity 5.1
- PLK4 (polo like kinase 4): biochemical pActivity 5.5
- PRKD2 (protein kinase D2): biochemical pActivity 6.0
- PRKD3 (protein kinase D3): biochemical pActivity 6.0
- RPS6KB1 (ribosomal protein S6 kinase B1): biochemical pActivity 5.4
- SGK2 (serum/glucocorticoid regulated kinase 2): biochemical pActivity 5.9
- STK17A (serine/threonine kinase 17a): biochemical pActivity 6.6
- STK3 (serine/threonine kinase 3): biochemical pActivity 5.9
